plant
Homo sapiens, Harmonizome dataset GeneRIF Biological Term Annotations

Any of a kingdom (Plantae) of living things typically lacking locomotive movement or obvious nervous or sensory organs and possessing cellulose cell walls. (BRENDA Tissue and Enzyme Source Ontology, BTO_0001481)

Set type: biological term
Association: gene-biological term associations from literature-supported statements describing functions of genes
Measurement: association by literature curation

Genes (53):
PTK2 RBBP8 BRPF1 SNCA AIRE CLP1 PNLIPRP2 APP CYP3A4 ESR1 VEGFA TTR GSTT1 STAT3 APOE UBE2K ING1 STT3B CETP ZG16B AQP4 RAI1 GM2A KAT6B SACS
KDM5C ABCG5 PRNP PHF6 ABCC1 RELA BCL2L1 TLR2 KAT6A TOP1 GLTP MGAT1 NPC1L1 IRAK4 APOB CDKN1A ABCC4 STAT1 PHF20 ABCC5 EIF4E EPM2A H3-4 ABCB1 ABCG8
UBD PTGS2 PTPA
